# PMC5470971-oncotarget-08-34330-s004.xlsx-up-Unnamed 1

Organism: Homo sapiens
Source: Enrichr library Rummagene signatures
Set type: gene sets mined from supplementary tables of open-access papers
Resource: https://rummagene.com/

Labelled up (34):
- ABHD11 (abhydrolase domain containing 11)
- AK1 (adenylate kinase 1)
- ATP5PD (ATP synthase peripheral stalk subunit d)
- COA4 (cytochrome c oxidase assembly factor 4 homolog)
- COX5A (cytochrome c oxidase subunit 5A)
- DLD (dihydrolipoamide dehydrogenase)
- ECH1 (enoyl-CoA hydratase 1)
- ECHS1 (enoyl-CoA hydratase, short chain 1)
- GOT2 (glutamic-oxaloacetic transaminase 2)
- HADH (hydroxyacyl-CoA dehydrogenase)
- IGFBP5 (insulin like growth factor binding protein 5)
- MCCC2 (methylcrotonyl-CoA carboxylase subunit 2)
- MDH2 (malate dehydrogenase 2)
- MRPL4 (mitochondrial ribosomal protein L4)
- MRPL9 (mitochondrial ribosomal protein L9)
- MRPS25 (mitochondrial ribosomal protein S25)
- NDUFB9 (NADH:ubiquinone oxidoreductase subunit B9)
- NUFIP2 (nuclear FMR1 interacting protein 2)
- OGDH (oxoglutarate dehydrogenase)
- PLEKHS1 (pleckstrin homology domain containing S1)
- POF1B (POF1B actin binding protein)
- PPA2 (inorganic pyrophosphatase 2)
- PTCD3 (pentatricopeptide repeat domain 3)
- PTMS (parathymosin)
- SIAE (sialic acid acetylesterase)
- SLC4A2 (solute carrier family 4 member 2)
- SSBP1 (single stranded DNA binding protein 1)
- SUCLG1 (succinate-CoA ligase GDP/ADP-forming subunit alpha)
- TSFM (Ts translation elongation factor, mitochondrial)
- TUFM (Tu translation elongation factor, mitochondrial)
- UQCC2 (ubiquinol-cytochrome c reductase complex assembly factor 2)
- UQCRFS1 (ubiquinol-cytochrome c reductase, Rieske iron-sulfur polypeptide 1)
- UQCRFS1P1 (ubiquinol-cytochrome c reductase, Rieske iron-sulfur polypeptide 1 pseudogene 1)
- VDAC1 (voltage dependent anion channel 1)

Study: PMC5470971
